Gene list: alimentary canal
Species: Drosophila melanogaster
Database: FlyEnrichr library Anatomy GeneRIF Predicted zscore
Set type: genes predicted for the term from their co-expression with genes already linked to it

Genes (12):
- ci (cubitus interruptus)
- Cirl (Calcium-independent receptor for alpha-latrotoxin)
- dally (division abnormally delayed)
- ed (echinoid)
- Egfr (Epidermal growth factor receptor)
- goe (gone early)
- gukh (GUK-holder)
- Inx2 (Innexin 2)
- kug (kugelei)
- pk (prickle)
- shg (shotgun)
- zip (zipper)
